GO0022604 regulation of cell morphogenesis
Rattus norvegicus, miEAA, miRWalk GO mature

microRNAs (1):
rno-miR-290
